Organism: Homo sapiens
Source: KEA3, PhosphoSitePlus 2021 library
Content: substrates from PhosphoSitePlus

Substrates (1):
- POLR2A (RNA polymerase II subunit A)

Kinase: CDK13 (cyclin dependent kinase 13)
